Set: SUZ12 20075857 ChIP-Seq MESCs Mouse (part 2 of 2)
Species: Mus musculus
Database: Enrichr library ChEA 2022
Study: PMID:20075857
Set type: target genes near binding peaks of a transcription factor in ChIP experiments
Resource: https://maayanlab.cloud/chea3/

Genes, continued:
Fjx1, Panx2, Kcnh7, Trappc5, Gpr3, Pcdh11x, Cnih3, Pard6g, Prex2, Dock3, Ccnd2, Gdf6, Vav3, Rab6b, Lpgat1, Greb1, Tigd5, Gpr26, Nefm, Sertad4, Efna5, Mgat3, Hopx, Perp, Snn,
Mras, Fam20a, Bmp8b, Mlycd, Ltbp2, Cgnl1, Pyy, Snrnp70, Pcsk2, Cpne9, Fndc5, Fam184b, Chgb, Casz1, Arhgap6, Trank1, Prkca, Otud3, E2f6, Slc29a4, Lgi2, Tmem25, Zc3h12c, Fibcd1, Kctd15,
Ttpa, Arnt2, Itgb8, Rassf10, Usp18, Pdzrn3, Unc93b1, Uap1l1, Fa2h, Faah, Zfyve21, Ankrd44, Fkbp1b, Fbxl8, Me1, Tcf12, Tuba8, Lefty2, Kcng4, Rgs20, Cacna1d, Fbxw4, Ntn4, Ankrd9, Kcng1, Kcnv1, Gas6,
Cdh7, Vps4a, Socs5, Fam114a1, Ahnak, Pip5k1b, Lama1, Rph3a, Ctnna2, Pcsk9, Cdkn1c, Rusc2, Efemp1, Mogat1, Dnm3, Kcnh3, Pcdhb13, Pou4f1, Brf1, Prrx2, Wt1, Rab31, Deaf1, Mecom, Mthfd2l,
Lrrn1, Trim47, Rpl7, Abca3, Scml4, Hes7, Rorb, Bhlhe41, Sel1l3, Jam3, Gpr84, Qsox1, Syce1, Aloxe3, Hmga2, Lsamp, Zic4, Mpst, Tspan2, Tes, Ttll8, Tcf7, Pcdhga10, Wnt7b, Tbc1d30,
Afap1l2, Fam174a, Taf7l, Gsx1, Sprn, Mapk11, Tmod1, Hapln1, Synpo2, Has2, Tbc1d4, Bmp7, Rap1gap, Frzb, Fam53b, Slit2, Stim2, Dll4, Cdcp1, Grm7, Lgr6, Palmd, Brsk2, Adm, Dlgap3,
Atp7b, Tmod2, Cgrrf1, Casp7, Ppig, Col9a2, Sncaip, Lrfn5, Tmem158, Vangl1, Marcks, Hpcal1, Sema6d, Zbtb48, Pllp, Rasef, Sncb, Spon1, Braf, Ticam2, Map3k5, Best2, Barx1, Cnnm4, Ppp2r5a,
Tll1, Scn8a, Pfkfb3, Sox3, Zmiz1, Clic5, Grik3, Tanc2, Ugcg, Pacsin3, Lyl1, Kcnj9, Foxp2, Gprin1, Plcl2, Gnai1, Nkain3, Hs6st2, Lfng, Wnt1, Jdp2, Mamld1, Hspa2, Cyp26c1, Rhcg,
Prtg, Gng4, Cnn1, Lipg, Glra1, Ptpdc1, Snap91, Tox3, Rai14, Grik1, Syde2, Plekhm2, Htra1, Sgip1, Pcdhb3, Gprc5b, Calm1, Fam131a, Esyt3, Rasip1, Ascl3, Pwwp2b, Pmp22, Osbpl6, Rftn1,
Hoxd13, Tbkbp1, Otof, Hspa1l, Brpf3, Adamts1, Adamts5, Stc2, Slc22a17, Msrb3, Pax5, Nkx2-5, Slc30a2, Panx1, Fign, Cyp27b1, Lrat, Syt1, Dpy19l2, Lhx5, Slc38a3, Samd14, Arg2, Col4a4, Ntsr2, Cadm2,
Med12l, Cdh3, Pkdcc, Calhm1, Irx1, Il11, Stk10, Ch25h, B4galt4, Nebl, Ikzf4, Abat, B4galnt1, Rab38, Naga, Acsl6, Foxj2, Zmat3, Gabrg3, Asphd2, Fbn2, S1pr5, Kif6, Git1, Fgf13,
Ccbe1, Gbx1, Capn2, Hoxd1, Megf11, Ntrk2, Ngb, Nrxn1, Ptger4, Ercc1, Tlx3, C2cd4b, Snrk, Zic2, Cd200, Kcnip1, Plxna4, Kcna7, Phf19, Sh3pxd2b, Uchl5, Cuedc1, Flt4, Rarres1, Cmtm8,
Sema3d, Pex6, B3gnt9, Efhd2, Efcab6, St3gal3, Kbtbd12, Crym, Ppp1r14c, Casr, Rab20, Galnt14, Kdelr1, Ccdc136, Cacna1e, Satb2, Tmem26, Gpc4, Bcl11a, Pitx1, Sostdc1, Ajap1, Flt1, Thpo, Ckap4,
Nxnl1, Ano5, B3gnt3, Dgki, Gpr50, Mycbpap, Cap2, Cdc42ep1, Lin7a, Cbln4, Boll, Aldh1a2, Nfe2l3, C2cd2l, Slc13a5, Colec12, C2cd4c, Sod3, Cspg4, Fgfr1, Pde3a, Crabp1, Adarb1, Tmtc1, Stox1,
Col4a2, Ngfr, Il1rapl2, Ripply3, Srf, Snai2, Bcor, Proc, Zfp36l2, Irf4, Donson, Cdh6, Gpc1, Moxd1, Optc, Galnt13, Lypd3, Nbea, Myt1l, Kcnj4, Lin7b, Maneal, Gjd4, Tusc1, Bcl11b,
Arhgef7, Tgfa, Fam78a, Adcy8, Vwc2, Frmd4b, Depdc7, Lama3, Il20ra, Ffar3, Kcnq3, Gli3, Negr1, Trnp1, Kctd8, B3gnt6, Dlx6, Gcm2, Cttnbp2, Pgm5, Dbp, Tmcc3, Efhd1, Shb, Penk,
Hnf1b, Adam33, Cdkn2a, Grin1, Pcp4l1, Trpm6, Scx, Igfbp7, Fgfr2, Hagh, Cygb, Phldb3, Cacng4, Insrr, Sgcb, Phox2a, Vash1, Cebpd, Wif1, Uaca, Adarb2, Kpna1, Runx1, Adcy3, Rtkn,
Npw, Dnajc6, Ccdc142, Lrrc26, Tirap, Msc, Lmo1, Frat1, Pth2r, Adra1a, Ptprs, Robo3, Atp6v1c2, Shc4, Abcb9, Cd72, Sgce, Fam171b, Fbxo46, Snph, Gchfr, Baiap3, Slc22a15, Pik3c2b, Adam10,
Glis3, Rbp4, Hoxa13, Spsb1, Alx3, Cd44, Lhx3, Lrrn4, Sap25, Clic6, Krt8, Stat5b, Chrna7, Slc16a11, Cxcl12, Rgs10, Ppm1e, Rbp1, Cachd1, Gse1, Elovl3, Zdhhc23, Lrrc38, Npas2, Gpr137c, Cilp2,
Sned1, Magi3, Pkp2, Nipal1, Bnc2, Igf2, Ltbp1, Hoxa3, Fmn2, Mfsd2b, Osr2, Jph4, Ephb2, Pknox2, Apc2, Hlx, Adrb1, Synpo, Nt5c1a, Slc35e4, Rfx4, Crim1, Ksr1, Galnt10, Edaradd,
Mical2, Cenpv, Rxrg, Hspa12b, Bin1, Dcaf12l1, Prr16, Gnas, Ubtd2, Htra4, Ptprj, Gramd4, Kcnk15, Mapre2, Irx6, Sult4a1, Klf7, Gsto1, Foxg1, Mtnr1b, Magel2, Dennd3, Tmem185b, Tc2n, Tmem54,
Bcan, Edn1, Sack1f, Apold1, Ropn1l, Dennd5b, Pkp1, Shc3, Foxo1, St8sia2, Pax1, Bdh1, Smad6, Ppm1h, Ghsr, Adamts17, Galntl6, Arid5a, Syt7, Pak6, Iqce, Sox9, Nefh, Slc16a12, Gdpd1,
Pard3, Cdk5r1, Sftpc, Sp5, Reln, Glcci1, Enho, Pcdhb8, S1pr1, Dbndd1, Arx, Sim2, Nrk, Kcnh1, Iqcb1, Rap1gds1, Tub, Tead4, Edil3, Lrp8, Ap3m2, Abhd3, Csgalnact1, Itgav, Alpi, Pacsin1,
Dusp26, Cpne2, Ocln, Pcdhb4, Cnksr2, Pik3r5, Whrn, Ptgs2, Afap1, Il10rb, Sall3, Plekho1, Lrtm2, Cyp2u1, Prr18, Ecel1, Aspdh, Gfap, Mmp24, Efnb1, Gdpd5, Gpr88, Cartpt, Man1a2, Yif1a,
Epha10, Abhd8, Ssx2ip, Trim68, Arhgef15, Nfkb2, L1cam, Prep, Hmx3, Phlda2, Smad9, Slc38a11, Ahr, Nhs, Tmem108, Csmd3, Gadd45g, Chl1, Slc43a1, Ucn, Npr1, Clstn2, Kiss1r, Rimkla, Sdk2,
Ddx28, Ephx2, Zpbp2, Podnl1, Pmepa1, Repin1, Olig1, Morc4, Elovl4, Maml3, Apbb2, Sfmbt2, Prss50, Kcnk2, Alox12, Gsn, Pcolce2, Itga2, Wnt10a, Vgll3, Vsx1, Nsun7, Usp31, Ntn3, Mocs3,
Vwc2l, Cnga1, Pdia2, Kcnq2, Foxk1, Ccdc69, Daam2, Kcp, Rhoq, Susd5, Mboat1, Erbb4, Phyhip, Loxl4, Cd14, Ethe1, Stau2, Crb3, Cav2, Zeb1, Ptx3, Tmem229b, Chst11, Rbm43, S1pr3,
Prm2, Srd5a2, Kif1a, Dbndd2, Eomes, Prox1, Tbx4, Cpd, Homer2, Tmem45b, Col13a1, Tbx15, Kif21b, Esr2, Pcdhga11, Efnb2, Gfra4, Cdk5r2, Tmc7, Baiap2l1, Itpripl2, Rspo2, Adamts8, Ramp1, Ghr, Fbxl16,
Pou3f2, Bms1, Jak3, Kcnmb4, Lamc3, Nat14, Elac1, Tshz2, Fbll1, Cyp1b1, Tspan33, Wnt11, Grb10, Slc9a7, Card10, Mbnl3, Lmx1a, Dll3, Lrrfip1, Comp, Hoxb4, Eid1, Pth1r, Pcdhgb5, Kctd12,
Tekt4, Dok6, Sstr2, Nkx2-6, Rhbdl3, Ctu1, Lix1l, Tlx1, Cacng2, Pom121l2, Pou3f1, Celsr2, Col25a1, Crhr1, Nop14, Nkx2-1, Evx1, Sos2, Rundc3b, Auts2, Wnt8a, Fgf21, Cyp26b1, Dlgap2, Nkd2,
Cacnb3, Dnmt3a, Pnma2, Tox, Hspb3, Amfr, Wdr54, Tbc1d9, Spns2, Espn, Cbx8, Grid2, Chrnb2, Bhlhe22, Bik, Bace2, Mapt, Lgr5, Gltpd2, Zfhx4, Cck, Ripk2, Grip1, Sv2b, Asap2, Plk5,
Bmp8a, Mgat4b, Myc, Nol3, Rnf182, Cplx3, Ebf1, Cxxc4, Ppl, Slc11a2, Gpr85, Gata2, Elavl3, Nkx6-3, St14, Slc35d3, Ano1, Chat, Oaf, Gng11, Arhgap10, Lmo2, Tcap, Fam163a, Six5, Olfm2,
Irx3, Tnfrsf21, Ddr1, Nr2f1, Tst, Cntnap1, Susd3, Sez6, Foxf2, Lrrtm1, Hivep2, Tmem132e, Pygl, Slc9a2, C2cd2, Kremen2, Stambpl1, Acta1, Prm1, Heg1, Lingo3, Nrip1, Agtpbp1, Prkar2b, Adamts2,
Slc9d1, Kctd16, Mgat5b, Pcdh20, Lrrc3, Nxf2, Dysf, Gjd3, Mdga1, Smarca2, Mecr, Luzp2, Fgf12, Ablim1, Itgb3, Ankrd34a, Cfc1, Dazap1, Runx1t1, Mgll, Pcsk5, Tesc, Dsc3, Bdp1, Rhob,
Chn2, Mlkl, Atp2c2, Zmynd11, Tmem117, Mfsd1, Vamp5, Otp, Map6d1, Elmod1, Tbc1d1, Bcl6b, Rtn1, Tmem62, Syt6, Foxo6, Fbxo16, Gng10, Osmr, Jak1, Sorcs3, Ccr10, Ccr9, Ascl2, N4bp2l1, Ankrd53,
Ephx3, Clec14a, Spata3, Adra1d, Smarcc2, Apba2, Hoxd3, Tmcc2, Pcdha6, Tll2, Cidea, Col8a2, Rbp7, Pcdhb10, Nos1, St6gal2, C2cd4d, Rdh10, Sp6, Gjd2, Wnt5b, Pcdhgc4, Lclat1, Sox7, Cplx2,
Frmd3, Zfyve16, Spata18, Edar, Mpped2, Chpf, Cacna2d3, Mapk15, Pfn4, Kcnq4, Msl1, P2ry2, Traf5, Larp6, Myb, Hfm1, Arhgef17, E2f4, Hspb2, Drd5, Tmem44, Kcns1, Gnat1, Ihh, Rab21,
Rnf144b, Prdm16, Klhl14, Lhfpl4, Tmem221, Scn4b, Slc8a3, Vstm2a, Cacng3, Sec24b, Rnf39, Sstr3, Psmb9, Cyp24a1, Atp1b2, Fam171a2, Bsx, Itpka, Syt16, Barhl1, Hsf4, Nfxl1, Chrd, Tnp2, Grm2,
Usp2, Btbd9, Col4a1, Fam171a1, Dhh, Hoxc12, Cadm4, Vldlr, Begain, Trim36, Fam110c, Ifih1, Ret, Tmtc2, Tns1, Kcnj5, Abcc8, Pcdha9, Mex3b, Nhlh1, Naglu, Usp43, Jazf1, Hmx2, Nt5c2,
Rilpl1, Rab34, Chsy3, Sox30, Pcdhgb2, Sctr, Paqr5, Ptpru, Abcb4, Sstr5, Tomm20l, Cldn9, Ano8, Grid2ip, Nuak2, Cabp7, Ror1, Ror2, Rora, Lrrn2, B3galnt1, Has1, Mpp3, Pthlh, Arsj, Rab32, Foxe1,
Nol4, Bbx, Tmem59l, Gpr156, Id3, Slc5a1, Atxn7l1, Rgs17, Cxcl14, Sh3rf1, Ly6h, Gpr149, Pcdhga12, Gldn, Cryab, Insm1, Pcdhb5, Eef2, Disp2, Tob2, Jph3, Smarca5, Galnt12, Paqr9, Tbc1d24,
Sycp1, Cry1, Dpp10, Sema7a, Gab1, Phldb1, Trpc5, P4htm, Fzd10, Socs7, Lefty1, Onecut2, Cacna2d1, Podn, Meis1, Gp5, Egflam, Ntng1, Plcd1, Klhdc8a, Ica1l, Il15ra, Grin3b, Slc26a4, Foxb2,
Akt1, Mesp1, Gcsh, Macf1, Smyd2, Shisa4, Kazald1, Ptprg, Inpp5f, Psmb8, Soat1, Kcnk3, Mpzl2, Ltk, Gsx2, Shox2, Pygo1, Sack1d, Corin, Smpd3, Ifna13, Irx4, Fam135a, Ak5, Plekhg3,
Tbx20, Klc3, Atp2a3, Steap1, Rspo4, Nfatc1, Fmnl1, Mfsd2a, Phpt1, Pip4k2a, Speg, Lrig3, Gamt, Bend6, Tex12, Gtpbp3, Sfxn5, Inpp5j, Pglyrp2, Mpv17l, Cpeb2, Gimap5, Fosb, Tmem9b, Ffar2,
Mab21l2, Sestd1, Sox21, Edn3, Tnf, Hes2, Igfbp3, Fgf14, Sox4, Epha3, Sntg1, Egr2, Slc4a8, Ppp1r3g, St8sia4, Opcml, Cacnb2, Sh3bp5, Lypd5, Amigo1, Dpysl3, Serpine2, Mbp, Cbln2, Tubb3,
Slc35f3, Pth2, Lta, Lgi3, Ada, Casp8, Acan, Hexa, Adam12, Gcnt4, Sstr1, Sp8, Matk, Bmp2, Pcdha2, Pi16, Rrad, B2m, Cdh2, Rnf207, Prss12, Igf1r, Chrna10, Cftr, Fam163b,
Notch2, Sct, Igfbpl1, Col7a1, Hs3st3a1, Megf6, Fbxl3, Papolb, Jun, Phactr3, Pvalb, Tdrd5, Pcdh19, Neurog3, Mrps33, Plscr4, Pde3b, Eml6, Pfn3, Kcnk12, Gdf7, Itga8, Hunk, Foxb1, L3mbtl4,
Ntm, Arhgef10l, Cldn6, Daglb, Myo16, Prkd1, Bhlhe23, Actl6b, Gdnf, Ppp3cc, F3, Cnnm2, Lypd6b, Cmya5, Htr4, Kcnq5, Efr3a, Col15a1, Ggct, C2cd4a, Rcan2, Kank4, Dsp, Ikzf1, Rspo1,
Tspan11, Kcnd2, Hip1, Tmem130, Pax6, Dbx2, Drd4, Aqp3, Gata3, Ar, Sox1, Ptgir, Plxnc1, Ctsc, Ankrd13b, Xylb, Prom1, Tm6sf1, Otud7a, Gatm, Zic1, Fxyd7, Cnnm1, Papln, Irf5,
Ttll11, Ramp2, Thrb, Nrl, Id2, Nxnl2, Rap2a, Dlx2, Il17ra, Mapk12, Sost, Fbxo39, Slc39a8, Mcam, Prokr2, Rax, Kcnj10, Trim50, Fgf2, Cd248, Cacna2d2, Ankrd33b, Hoxb13, Camk2n2, Pcdha12,
Glrb, Gad1, Kcnn2, Cerk, Dusp15, Slc7a1, Slc7a2, Mixl1, Pcdha3, Prlr, Dsc2, Cdc50b, Rfxap, Grm5, Pclo, Hpgd, Lemd1, Tekt2, Arhgap8, Tmem63a, Cldn23, Gcgr, Ptger3, Sypl2, Fkrp, Trim29,
Kcnh5, Cdk6, Lypd1, Camk1d, Ncoa1, Uggt2, Rasl10b, Hdgfl1, Slc10a4, Clgn, Caskin1, Sema5a, Igsf11, Gprc5c, Scarf2, Pcdhb1, Csrnp2, Il17b, Lif, Dusp4, Rfx6, Npdc1, Arhgap20, Mex3d, Nav1,
Lama2, Acot12, Krt2, Tgfb2, Ptpra, Tshz1, Isl2, Cited1, Eno2, Esrp1, Vat1l, Pdgfb, Nkx2-2, Hoxb3, Cd70, Pitx2, Ankrd34b, Ptprm, Kcnk4, Trpc4, Kdm1b, Egr3, Ets1, Zfyve28, Il27ra,
Ebf2, Spsb4, Yaf2, Gpr25, Ptchd3, Znrf2, Susd4, Lpar3, Dgkk, Prss36, Zeb2, Dgat2, Elovl7, Arid3a, Kcnc2, Lats2, Gsc, Mapk13, Adamts20, Adamts15, Gab2, Krt7, Ccin, Timp3, Ripk4,
Fam135b, Tmem215, Prrt4, Nudt16, Nphs2, Esam, Pdgfra, Hdac7, Dach1, Kcng3, Lancl3, Znrf4, Pcdh8, Cntfr, Paqr4, Areg, Rem2, Lingo4, Bnc1, Emilin3, Tlx2, Chrm4, Kcnab3, Cckbr, Copb1,
Pdlim2, Rph3al, Chrdl1, Rasl11a, Ankrd12, Tbx2, Hapln2, Cited4, Hmx1, Nkapl, Rspo3, Nhlh2, Lrrc4c, Foxd4, Slc32a1, Clip4, Tmem126b, Frat2, Apln, Baiap2, Ctf1, Hip1r, Astn1, Tmeff2, Gad2,
Ngf, Zmynd10, Nrbp2, Nccrp1, Eepd1, Dlx3, Ern1, Stat5a, Sfrp2, Scube1, Dscaml1, Rbm24, Zhx3, Sema5b, Ttyh2, Xrcc3, Celsr1, Znrf1, Cdkl1, Serpinh1, Mfhas1, Xpot, Btn1a1, Slc37a4, Ppp1r3c,
Kdr, Mmp25, Scnn1b, Pde5a, Mcoln1, Krt83, Lrfn2, Nhsl2, Nr2e1, Btbd17, Nkain2, Lhfpl2, Fam184a, Pcdhb14, Ttc36, Ebf4, Ednrb, Kcnj8, Chrdl2, Foxred2, Rap1gap2, Ndrg1, Foxi2, Gata6, Vezf1,
Timp2, Eml5, Cux2, Cplx1, Plekhh1, Pou2f3, Rgs19, Gpr155, Npas1, Cldn3, Pdgfc, Adam11, Cdo1, Pde1c, Cpm, Tnfaip8l3, Pou4f3, Cdh18, Fbxo32, Flrt2, Rassf5, Lag3, Dnaja4, Col9a3, Mpg,
Shisa6, Nr3c1, Zar1, Creb3l1, Synm, Neurod2, Hoxa2, Dkk1, Sntb1, Meis2, Rps6kl1, Efcab9, Foxo3, Setbp1, Emp2, Ppp1r3d, Slc30a4, N4bp2, Gpr101, Gpr37, Arhgap24, Cacna1a, Hpca, Dlx5, Sh2d5, Mmp15,
Lrp4, Jmjd1c, Hes3, Hcn1, Slc18a2, Nacad, Rhobtb3, Plcl1, Traf1, Gpr12, Lbh, Grb14, Paqr8, Zfp36l1, Hic1, Dmrta1, Usp25, Cybrd1, Mypop, Slc1a4, Arhgef19, Rnf123, Proca1, Atxn1, Camk2b,
Sgcz, Pdia5, Hs3st1, Gfod1, Epb41l3, Fam20c, Csf1, Dio3, Fhdc1, Alk, Dusp2, Enox1, Endod1, Irf8, Acss1, Pax4, Epn3, Kcnk13, Prex1, Kcnk10, Rel, Rgs8, Nxph3, Itpkb, Olfml2b,
Mctp1, Chrm3, Fgfrl1, Stbd1, Slc6a2, Optn, Apoa5, Rab23, Tmem50b, Adad1, Kif7, Eeig2, Apba1, Vipr2, Hmgn3, Dusp9, Eef1a2, Pitx3, Gem, Gnao1, Tbc1d12, Dip2b, Gpc6, Slc41a2, Tmem198,
Slc6a11, Reep1, Wnt9b, Rasgrf1, Sfrp5, Ebf3, Acvrl1, Tymp, Chpt1, Dlgap4, Lbx2, Pfdn4, Phlda1, Rin1, Scnn1g, Cux1, Rragd, Adcyap1r1, Mark1, Rac3, Lonrf3, Pcdha5, Spry4, Trim44, Pcdhgc5,
Rims2, Foxi3, Tysnd1, Anks6, Eif5, Igf2bp2, Slc26a5, Hoxa7, Slc17a6, Hs3st6, Ocel1, C1ql4, Rgl3, Arhgap29, Six3, Pcdh9, Asphd1, Ovol1, Shh, Foxn4, Slco5a1, Rasl12, Apbb1ip, Lysmd2, Insl3,
Tmem151b, Galnt7, Cdh11, Arhgdig, Nexn, Dusp7, Cyp7b1, Ddit4l, Dmrt2, Sirpa, Cpeb1, Cdh13, Furin, Chrna5, Tcerg1l, Sox10, Dusp8, P4ha2, Mast3, Adra2a, Osr1, Dlk1, Npr2, Galr1, Met,
Dcun1d2, Fibp, Il4i1, Slc7a10, Cdkn2c, Sdc3, Paip1, Pkia, Pex11a, Mpped1, Trim67, Ddn, Gpr176, Dok7, Glis1, Sv2c, Slco3a1, Alx4, Foxe3, Fhod3, Tpm2, Plxna2, Ptpn14, Ccdc38, Ptchd1,
Ttc9, Map3k10, Nanos2, Hoxb7, Coch, Frmd5, Klrg2, Crlf1, Slc7a6, Fzd9, Fastkd5, Smoc1, Nxn, Tmem125, Zbtb39, B3gat2, Spata2l, Lingo2, Hsdl1, Sort1, Hcn2, Barx2, Grm6, Cldn11, Micall2,
Ldlrad2, Hoxc13, Cryba2, Brms1, Jag1, Insm2, Loxhd1, Prkg2, Nkx3-1, Esrrg, Atoh1, Chst15, Hcn3, Dagla, Foxd3, Ephx4, Jak2, Syngr3, Phox2b, Dusp5, Nes, Dchs1, Kcna4, Slc17a7, Scn1b,
Atoh8, Ciz1, Zcchc2, Rai1, Sdc1, Adcy7, Ferd3l, Cmtm3, Xkr4, Gfra2, Fam78b, Bicc1, Icam5, Dkk2, Pcdhb2, Robo2, Fgl2, Zdhhc2, Pde2a, Zbtb42, Irs4, Fam181b, Rassf1, Pxdn, Eya4,
Kdelr3, Wscd2, Wnk2, Gas2l1, Slc35c1, Gpr27, Sfi1, Rtbdn, Irx2, Trpc3, Nrxn2, Tspyl5, Pld1, Vax2, Slc4a11, Atp8a1, Hoxd11, Lamc2, Agap2, Drd2, Kcns3, Pnmt, Dock10, Esrp2, Sec31b,
Xylt1, Ppp2r2c, Sema3f, Tnfrsf13c, Htr3b, Tbc1d16, Pcdhgc3, Kcnv2, Micall1, Sgk3, Kcnj6, Slc9a5, Nod1
